PLOD2
Homo sapiens, miEAA, miRTarBase mature

microRNAs (9):
hsa-miR-183-5p hsa-miR-26a-5p hsa-miR-26b-5p hsa-miR-221-3p hsa-miR-1260b hsa-miR-98-5p hsa-miR-425-5p hsa-miR-615-3p hsa-miR-136-5p
